CCT2
Homo sapiens, miEAA, miRTarBase mature

microRNAs (10):
- hsa-miR-144-3p
- hsa-miR-155-5p
- hsa-miR-193b-3p
- hsa-miR-3646
- hsa-miR-3671
- hsa-miR-4712-3p
- hsa-miR-539-5p
- hsa-miR-5680
- hsa-miR-5700
- hsa-miR-607
